# autosomal dominant intellectual developmental disorder 53

Organism: Rattus norvegicus
Source: Rat Genome Database disease ontology annotations
Evidence codes: ISO sequence orthology

An autosomal dominant intellectual developmental disorder that has material basis in heterozygous mutation in the CAMK2A gene on chromosome 5q32.

Genes annotated directly (1):
- Camk2a (calcium/calmodulin-dependent protein kinase II alpha): ISO from OMIM; ISO from ClinVar PMID:25741868

Identifier: DOID:0080228
Synonyms: autosomal dominant mental retardation 53; INTELLECTUAL DISABILITY, AUTOSOMAL DOMINANT 53; MRD53
Parent terms: is a autosomal dominant intellectual developmental disorder
